DisGeNET Gene-Disease Associations
Organism: Homo sapiens
Source: Harmonizome
Gene-disease associations sourced from curated repositories, GWAS catalogues, animal models and the scientific literature

Clucocortiscoid Deficiency: NNT, TXNRD2
Autosomal Recessive Ichthyosis: NIPAL4, TGM1
Localized Chronic Periodontitis: GOLGB1, KLHDC2, LOC101060233, OPN1MW, OPN1MW2, SOST
Congenital Localized Absence Of Skin: BMS1, COL7A1, DLL4, LAMA3, LAMB3, LAMC2
Left Sided Colitis: ALB, CRP, HLA-DRB1, IL10, PTPN22, RBM45
Double Kidney (Disorder): FAT4, FOXC1, IFT25, IFT27, L1CAM, WNT5A
Post-Traumatic Hypopituitarism: ENPEP
Platelet Alpha-Granule Deficiency: GFI1B, ITGAM, LCN2, MMP9, NBEAL2
Absent Nasal Bridge: ACAN, INTU
Cowchock Syndrome: AIFM1, HSPA9, LONP1
Congenital Onychodystrophy: KRT85
Sleep Initiation Dysfunction: ADORA2A, GABRB3, LMX1B, MEIS1
Crusted Scabies: STAT1
Sudden Onset Of Sleep: DRD2
Carnosinemia: CNDP1
Causalgia: SMUG1
Bing-Neel Syndrome: BTK, EFS, MYD88
Carbon Monoxide Poisoning: HMOX1, MBP, NOS1, XDH
  disease cluster belonging to disease group unknown (Genetic Association Database)
Char Syndrome: TFAP2A, TFAP2B
Hypothalamic-Pituitary-Adrenal Axis Dysfunction: APOE
Diencephalic Neoplasm: FGFR1
Auriculo-Condylar Syndrome: EDN1, GNAI3, MEF2C, OTX2, PLCB4
Acute Post-Traumatic Headache: CALCA, PTH, S100A12
Post-Traumatic Vegetative State: BDNF
Aggressive Papillary Tumor: VHL
Left Atrial Hypertrophy: GYS1, MYL3, SCN1B
Right Atrial Enlargement: NOTCH1
Environment-Related Malignant Neoplasm: BRCA1, BRCA2, GSTM1, GSTT1, NAT1, SULT1A1
Malignant Adult Brain Neoplasm: PROM1
Bap1 Tumor Predisposition Syndrome: BAP1
